Organism: Mus musculus
Source: Gene Ontology annotations
Aspect: molecular function
Evidence codes: EXP inferred from experiment; IBA biological aspect of ancestor; IEA electronic annotation; ISO sequence orthology; ISS sequence or structural similarity

Genes annotated directly (5):
- Qsox1: enables, IEA; ISS; IBA; ISO; 1 more
- Ero1a (endoplasmic reticulum oxidoreductase 1 alpha): enables, EXP PMID:20308425; IEA; ISO
- Qsox2: enables, IEA; IBA
- Ero1b (endoplasmic reticulum oxidoreductase 1 beta): enables, ISS; IEA; ISO
- Gfer (growth factor, augmenter of liver regeneration): enables, IEA; ISS; IBA; ISO

GO term: flavin-dependent sulfhydryl oxidase activity
Catalysis of the reaction: [protein]-dithiol + O2 = [protein]-disulfide + H2O2 using FAD as a cofactor, leading to formation of disulfide bridges in proteins.
Identifier: GO:0016971
Synonyms: flavin-linked sulfhydryl oxidase activity
Parent terms: is a protein-disulfide reductase activity; is a thiol oxidase activity
